Transcription factor: Akt1 (Akt serine/threonine kinase 1)
Species: Mus musculus
Database: TransmiR v3, literature

Activated microRNAs (1):
- mmu-mir-21: PMID 20404348
